GO term: regulation of blood vessel remodeling
Species: Danio rerio
Database: Gene Ontology annotations
Description: Any process that modulates the rate, frequency or extent of blood vessel remodeling, the reorganization or renovation of existing blood vessels.
Identifier: GO:0060312
Synonyms: regulation of blood vessel remodelling
Parent terms: is a regulation of anatomical structure morphogenesis; is a regulation of tissue remodeling
Regulates: regulates blood vessel remodeling
Aspect: biological process
Evidence codes: IMP mutant phenotype

Genes annotated directly (1):
- s1pr1 (sphingosine-1-phosphate receptor 1): acts upstream of or within, IMP PMID:22951644
